Cercopithecine betaherpesvirus 5 membrane protein US18 (gene: US18)
Homo sapiens, Enrichr library Virus-Host PPI P-HIPSTer 2020

Set type: human proteins that interact, or are predicted to interact, with a virus or viral protein
Resource: http://phipster.org/

Genes (20):
CTNNB1 GRB2 YWHAB RAD23B SRC YWHAQ YWHAZ APP CUL3 BAG3 YWHAG SFN BRCA1 YWHAE HSPA4 UBC STAT1 UBD STAT3 YWHAH
